primary ovarian insufficiency 5
Danio rerio, Alliance of Genome Resources disease annotations

A primary ovarian insufficiency that has material basis in heterozygous mutation in the NOBOX gene on chromosome 7q35.

Identifier: DOID:0080862
Synonyms: NOBOX-RELATED CONDITION; POF5; premature ovarian failure 5
Parent terms: is a autosomal dominant disease; is a primary ovarian insufficiency
Evidence codes: IEA electronic annotation

Associated genes (1):
- nobox (NOBOX oogenesis homeobox): implicated via orthology, IEA based on NOBOX (Hsa)
